Organism: Homo sapiens
Source: Harmonizome dataset Pathway Commons Protein-Protein Interactions
Set type: interacting protein
Association: protein-protein associations from low-throughput or high-throughput protein-protein interaction data
Measurement: association by data aggregation

Genes (24):
- DSEL (dermatan sulfate epimerase like)
- CSGALNACT2 (chondroitin sulfate N-acetylgalactosaminyltransferase 2)
- CHST9 (carbohydrate sulfotransferase 9)
- CHSY3 (chondroitin sulfate synthase 3)
- UST (uronyl 2-sulfotransferase)
- B4GALT7 (beta-1,4-galactosyltransferase 7)
- CHSY1 (chondroitin sulfate synthase 1)
- CHST15 (carbohydrate sulfotransferase 15)
- CHPF (chondroitin polymerizing factor)
- B3GAT3 (beta-1,3-glucuronyltransferase 3)
- CHST12 (carbohydrate sulfotransferase 12)
- GOPC (golgi associated PDZ and coiled-coil motif containing)
- B3GAT2 (beta-1,3-glucuronyltransferase 2)
- CHST11 (carbohydrate sulfotransferase 11)
- DSE (dermatan sulfate epimerase)
- B3GAT1 (beta-1,3-glucuronyltransferase 1)
- CHST7 (carbohydrate sulfotransferase 7)
- CHST3 (carbohydrate sulfotransferase 3)
- CHST13 (carbohydrate sulfotransferase 13)
- CHPF2 (chondroitin polymerizing factor 2)
- GXYLT1 (glucoside xylosyltransferase 1)
- CHST14 (carbohydrate sulfotransferase 14)
- B3GALT6 (beta-1,3-galactosyltransferase 6)
- CSGALNACT1 (chondroitin sulfate N-acetylgalactosaminyltransferase 1)

Set: CSPG5
chondroitin sulfate proteoglycan 5 (neuroglycan C). The protein encoded by this gene is a proteoglycan that may function as a neural growth and differentiation factor. Several transcript variants encoding different isoforms have been found for this gene. [provided by RefSeq, May 2011] (NCBI Entrez Gene Database, 10675)
Link: http://www.ncbi.nlm.nih.gov/gene/10675
